Organism: Sus scrofa
Source: Gene Ontology annotations
Aspect: biological process
Evidence codes: IBA biological aspect of ancestor; IEA electronic annotation

Genes annotated directly (2):
- QKI (QKI, KH domain containing RNA binding): involved in, IEA
- STAU2 (staufen double-stranded RNA binding protein 2): involved in, IBA

GO term: intracellular mRNA localization
Any process in which mRNA is transported to, or maintained in, a specific location within the cell.
Identifier: GO:0008298
Synonyms: establishment and maintenance of intracellular RNA localization; intracellular mRNA localisation; mRNA localization, intracellular
Parent terms: is a RNA localization
